Organism: Homo sapiens
Source: DISEASES (Jensen lab), experiments channel; confidence from 1 to 5

Genes annotated directly: confidence 2, TIGA (84):
- ABHD16A (abhydrolase domain containing 16A, phospholipase)
- AGER (advanced glycosylation end-product specific receptor)
- AGPAT1 (1-acylglycerol-3-phosphate O-acyltransferase 1)
- AIF1 (allograft inflammatory factor 1)
- APOM (apolipoprotein M)
- ATF6B (activating transcription factor 6 beta)
- ATP6V1G2 (ATPase H+ transporting V1 subunit G2)
- BAG6 (BAG cochaperone 6)
- BTNL2 (butyrophilin like 2)
- C2 (complement C2)
- C4A (complement C4A (Chido/Rodgers blood group))
- C4B (complement C4B (Chido/Rodgers blood group))
- C6orf15 (chromosome 6 open reading frame 15)
- C6orf47 (chromosome 6 open reading frame 47)
- CAPZA2 (capping actin protein of muscle Z-line subunit alpha 2)
- CCHCR1 (coiled-coil alpha-helical rod protein 1)
- CFB (complement factor B)
- CLIC1 (CLIC family member 1)
- CSNK2B (casein kinase 2 beta)
- CYP21A2 (cytochrome P450 family 21 subfamily A member 2)
- DDAH2 (DDAH family member 2, ADMA-independent)
- DDR1 (discoidin domain receptor tyrosine kinase 1)
- DDX39B (DExD-box helicase 39B)
- DXO (decapping exoribonuclease)
- EGFL8 (EGF like domain multiple 8)
- EHMT2 (euchromatic histone lysine methyltransferase 2)
- FKBPL (FKBP prolyl isomerase like)
- GPANK1 (G-patch domain and ankyrin repeats 1)
- GPSM3 (G protein signaling modulator 3)
- GTF2H4 (general transcription factor IIH subunit 4)
- HLA-C (major histocompatibility complex, class I, C)
- HLA-DQA1 (major histocompatibility complex, class II, DQ alpha 1)
- HLA-DQA2 (major histocompatibility complex, class II, DQ alpha 2)
- HLA-DRA (major histocompatibility complex, class II, DR alpha)
- HLA-DRB1 (major histocompatibility complex, class II, DR beta 1)
- HSPA1A (heat shock protein family A (Hsp70) member 1A)
- HSPA1B (heat shock protein family A (Hsp70) member 1B)
- HSPA1L (heat shock protein family A (Hsp70) member 1 like)
- ITGB6 (integrin subunit beta 6)
- LSM2 (LSM2 homolog, U6 small nuclear RNA and mRNA degradation associated)
- LST1 (leukocyte specific transcript 1)
- LTA (lymphotoxin alpha)
- LTB (lymphotoxin beta)
- LY6G5B (lymphocyte antigen 6 family member G5B)
- LY6G5C (lymphocyte antigen 6 family member G5C)
- LY6G6C (lymphocyte antigen 6 family member G6C)
- LY6G6D (lymphocyte antigen 6 family member G6D)
- LY6G6F (lymphocyte antigen 6 family member G6F)
- LY75 (lymphocyte antigen 75)
- MANBA (mannosidase beta)
- MET (MET proto-oncogene, receptor tyrosine kinase)
- MPIG6B (megakaryocyte and platelet inhibitory receptor G6b)
- MSH5 (mutS homolog 5)
- MUC21 (mucin 21, cell surface associated)
- MUC22 (mucin 22)
- MUCL3 (mucin like 3)
- NCR3 (natural cytotoxicity triggering receptor 3)
- NELFE (negative elongation factor complex member E)
- NEU1 (neuraminidase 1)
- NFKB1 (nuclear factor kappa B subunit 1)
- NFKBIL1 (NFKB inhibitor like 1)
- NOTCH4 (notch receptor 4)
- PBX2 (PBX homeobox 2)
- PLA2R1 (phospholipase A2 receptor 1)
- POU5F1 (POU class 5 homeobox 1)
- PPT2 (palmitoyl-protein thioesterase 2)
- PRRC2A (proline rich coiled-coil 2A)
- PRRT1 (proline rich transmembrane protein 1)
- PSORS1C1 (psoriasis susceptibility 1 candidate 1)
- PSORS1C2 (psoriasis susceptibility 1 candidate 2)
- RNF5 (ring finger protein 5)
- SAPCD1 (suppressor APC domain containing 1)
- SFTA2 (surfactant associated 2)
- SKIC2 (SKI2 subunit of superkiller complex)
- SLC39A8 (solute carrier family 39 member 8)
- SLC44A4 (solute carrier family 44 member 4)
- TCF19 (transcription factor 19)
- TNF (tumor necrosis factor)
- TNXB (tenascin XB)
- TSBP1 (testis expressed basic protein 1)
- VARS1 (valyl-tRNA synthetase 1)
- VARS2 (valyl-tRNA synthetase 2, mitochondrial)
- WHR1 (winged helix repair factor 1)
- ZBTB12 (zinc finger and BTB domain containing 12)

Genes annotated directly: confidence 1, TIGA (10):
BRD2, DUSP22, HLA-B, HLA-DMA, HLA-DMB, HLA-DOA, HLA-DRB5, IRF4, PSMB9, TAP1

Term: membranous glomerulonephritis
A type of glomerulonephritis that is characterized by the accumulation of immune deposits (COMPLEMENT MEMBRANE ATTACK COMPLEX) on the outer aspect of the GLOMERULAR BASEMENT MEMBRANE. It progresses from subepithelial dense deposits, to basement membrane reaction and eventual thickening of the basement membrane.
Identifier: DOID:10976
Synonyms: congenital membranous nephropathy due to fetomaternal anti-neutral endopeptidase alloimmunization; Extramembranous Glomerulopathy; Heymann Nephritis; idiopathic membranous glomerulonephritides; Idiopathic Membranous Glomerulonephritis; Idiopathic Membranous Nephropathy
Parent terms: is a glomerulonephritis; is a autoimmune disease
